# amino acid binding

Organism: Pseudomonas aeruginosa PAO1
Source: Gene Ontology annotations
Aspect: molecular function
Evidence codes: IBA biological aspect of ancestor; IDA direct assay; IEA electronic annotation

Binding to an amino acid, organic acids containing one or more amino substituents.

Genes annotated directly (6):
- arcB (ornithine carbamoyltransferase): enables, IEA
- argF (ornithine carbamoyltransferase): enables, IEA
- pctA (chemotactic transducer PctA): enables, IDA PMID:23650915; IEA
- pctB (chemotactic transducer PctB): enables, IDA PMID:23650915; IEA
- pctC (chemotactic transducer PctC): enables, IDA PMID:23650915; IEA
- pyrB (aspartate carbamoyltransferase): enables, IEA

Genes annotated directly: enables, IBA (7):
aotJ, hisJ, PA1260, PA2204, PA3865, PA5076, PA5153

Identifier: GO:0016597
Parent terms: is a binding
